Relations of Homo sapiens PCK2 in MSigDB transcription factor motif sets, through Pathway Commons

PCK2 has its expression controlled by LEF1; NFIL3; SP1.